# centrosome localization (GO:0051642)

Organism: Drosophila melanogaster
Source: FlyEnrichr library GO Biological Process GeneRIF
Set type: genes linked to the term through PubMed papers that mention both

Genes (18):
- ana2 (anastral spindle 2)
- aPKC (atypical protein kinase C)
- asun (asunder)
- baz (bazooka)
- chb (chromosome bows)
- cnn (centrosomin)
- ctp (cut up)
- CycA (Cyclin A)
- Klp10A (Kinesin-like protein at 10A)
- Lis-1 (Lissencephaly-1)
- mud (mushroom body defect)
- Ote (Otefin)
- par-1 (par-1)
- pav (pavarotti)
- polo (polo)
- spag4 (sperm-associated antigen 4)
- tum (tumbleweed)
- yuri (yuri gagarin)
